Organism: Rattus norvegicus
Source: miEAA, GO Annotations indirect mature

microRNAs (1):
rno-miR-140-3p

microRNA set: endosome organization (GO:0007032)
